Organism: Drosophila melanogaster
Source: FlyBase phenotype annotations (phenotypic class, or the anatomical structure affected)

Genes whose perturbation gives this phenotype (1):
- Nrg (Neuroglian): Nrg<l10> (heat sensitive) PMID:9058324

Phenotype: abdominal 4 lateral trichoid sensillum lh1
Any abdominal lateral trichoid sensillum lh1 (FBbt:00002839) that is part of some abdominal segment 4 (FBbt:00000025).
Identifier: FBbt:00002843
Synonyms: abdominal 4 lateral sensillum trichodeum lh1
Parent terms: is a abdominal lateral trichoid sensillum lh1; part of larval abdominal segment 4
